Disease: developmental and epileptic encephalopathy, 19
Species: Homo sapiens
Database: GenCC gene-disease validity submissions
Identifier: MONDO:0014328

Genes (1):
- GABRA1 (gamma-aminobutyric acid type A receptor subunit alpha1): definitive (autosomal dominant, Ambry Genetics); strong (autosomal dominant, Labcorp Genetics (formerly Invitae)) PMID:16718694; strong (autosomal dominant, G2P) PMID:23934111; strong (autosomal dominant, PanelApp Australia) PMID:11992121 PMID:21714819
